microRNA set: LMNA
Species: Homo sapiens
Database: miEAA, miRTarBase mature

microRNAs (8):
hsa-let-7a-5p hsa-let-7e-5p hsa-miR-124-3p hsa-miR-205-5p hsa-miR-296-3p hsa-miR-340-5p hsa-miR-615-3p hsa-miR-9-5p
